NONHSAG028360
Homo sapiens, miEAA, NPInter precursor

microRNAs (4):
- hsa-mir-107
- hsa-mir-122
- hsa-mir-148b
- hsa-mir-148a
